# negative regulation of excitatory postsynaptic potential (GO:0090394)

Organism: Mus musculus
Source: miEAA, GO Annotations indirect mature

microRNAs (47):
mmu-miR-15a-5p, mmu-miR-374b-5p, mmu-miR-365-3p, mmu-miR-721, mmu-miR-466h-5p, mmu-miR-466j, mmu-miR-466f-3p, mmu-miR-214-3p, mmu-miR-3473a, mmu-miR-216a-5p, mmu-miR-696, mmu-miR-26b-5p, mmu-miR-20a-5p, mmu-miR-124-3p, mmu-miR-26a-5p, mmu-miR-568, mmu-miR-21a-5p, mmu-miR-486a-5p, mmu-miR-499-5p, mmu-miR-23a-5p, mmu-miR-410-3p, mmu-miR-205-5p, mmu-miR-217-5p, mmu-miR-335-3p, mmu-miR-144-3p,
mmu-miR-24-3p, mmu-miR-494-3p, mmu-miR-466m-5p, mmu-miR-152-3p, mmu-miR-687, mmu-miR-148a-3p, mmu-miR-19b-3p, mmu-miR-669m-5p, mmu-miR-18a-5p, mmu-miR-136-5p, mmu-miR-344d-3p, mmu-miR-301b-3p, mmu-miR-466f-5p, mmu-miR-130a-3p, mmu-miR-149-5p, mmu-miR-130b-3p, mmu-miR-17-5p, mmu-miR-19a-3p, mmu-miR-369-3p, mmu-miR-344e-3p, mmu-miR-466q, mmu-miR-301a-3p
